Organism: Macaca mulatta
Source: Gene Ontology annotations
Aspect: molecular function
Evidence codes: IEA electronic annotation

Genes annotated directly (1):
- MUS81: enables, IEA

GO term: 3'-flap endonuclease activity
Catalysis of the cleavage of a 3' flap structure in DNA, but not other DNA structures; processes the 3' ends of Okazaki fragments in lagging strand DNA synthesis.
Identifier: GO:0048257
Synonyms: 3' flap endonuclease activity
Parent terms: is a DNA endonuclease activity, producing 3'-phosphomonoesters; is a flap endonuclease activity
